# HP_UNUSUAL_VIRAL_INFECTION

Organism: Homo sapiens
Source: MSigDB 2026.2.Hs, Human Phenotype Ontology

Unusual viral infection. Increased susceptibility to viral infections as manifested by recurrent or severe/invasive viral infection, or by viral infection occurring in an unusual anatomical location. []

Members (84):
- IKZF3 (IKAROS family zinc finger 3)
- RFXANK (regulatory factor X associated ankyrin containing protein)
- CD28 (CD28 molecule)
- SASH3 (SAM and SH3 domain containing 3)
- PRKCD (protein kinase C delta)
- DPP9 (dipeptidyl peptidase 9)
- TET2 (tet methylcytosine dioxygenase 2)
- XIAP (X-linked inhibitor of apoptosis)
- TOM1 (target of myb1 membrane trafficking protein)
- TLR3 (toll like receptor 3)
- MAGT1 (magnesium transporter 1)
- ITPR3 (inositol 1,4,5-trisphosphate receptor type 3)
- CTPS1 (CTP synthase 1)
- PIK3R1 (phosphoinositide-3-kinase regulatory subunit 1)
- TBK1 (TANK binding kinase 1)
- CARD11 (caspase recruitment domain family member 11)
- IRF3 (interferon regulatory factor 3)
- IKBKG (inhibitor of nuclear factor kappa B kinase regulatory subunit gamma)
- TPP2 (tripeptidyl peptidase 2)
- UNC93B1 (unc-93B1 regulator of TLR signaling)
- POLD1 (DNA polymerase delta 1, catalytic subunit)
- SNORA31 (small nucleolar RNA, H/ACA box 31)
- HYOU1 (hypoxia up-regulated 1)
- NCKAP1L (NCK associated protein 1 like)
- DEF6 (DEF6 guanine nucleotide exchange factor)
- STAT5B (signal transducer and activator of transcription 5B)
- REL (REL proto-oncogene, NF-kB subunit)
- DNASE2 (deoxyribonuclease 2, lysosomal)
- ARID2 (AT-rich interaction domain 2)
- RAC2 (Rac family small GTPase 2)
- IRF4 (interferon regulatory factor 4)
- TRAC (T cell receptor alpha constant)
- CD70 (CD70 molecule)
- ARHGEF1 (Rho guanine nucleotide exchange factor 1)
- RFX5 (regulatory factor X5)
- RFXAP (regulatory factor X associated protein)
- WAS (WASP actin nucleation promoting factor)
- MVK (mevalonate kinase)
- TGFB1 (transforming growth factor beta 1)
- IKZF2 (IKAROS family zinc finger 2)
- ITK (IL2 inducible T cell kinase)
- TNFRSF9 (TNF receptor superfamily member 9)
- IL2RA (interleukin 2 receptor subunit alpha)
- DBR1 (debranching RNA lariats 1)
- IRF7 (interferon regulatory factor 7)
- CD40LG (CD40 ligand)
- TAPBP (TAP binding protein)
- FCGR3A (Fc gamma receptor IIIa)
- IGHG2 (immunoglobulin heavy constant gamma 2 (G2m marker))
- DOCK2 (dedicator of cytokinesis 2)
- STAT1 (signal transducer and activator of transcription 1)
- TICAM1 (TIR domain containing adaptor molecule 1)
- IL2RG (interleukin 2 receptor subunit gamma)
- LAT (linker for activation of T cells)
- PGM3 (phosphoglucomutase 3)
- DMRT2 (doublesex and mab-3 related transcription factor 2)
- IL27RA (interleukin 27 receptor subunit alpha)
- IGKC (immunoglobulin kappa constant)
- IL2RB (interleukin 2 receptor subunit beta)
- SH2D1A (SH2 domain containing 1A)
- PIK3CD (phosphatidylinositol-4,5-bisphosphate 3-kinase catalytic subunit delta)
- STK4 (serine/threonine kinase 4)
- TRAF3 (TNF receptor associated factor 3)
- CIITA (class II major histocompatibility complex transactivator)
- DOCK8 (dedicator of cytokinesis 8)
- CD27 (CD27 molecule)
- CD3E (CD3 epsilon subunit of T-cell receptor complex)
- UNC119 (unc-119 lipid binding chaperone)
- RAG1 (recombination activating 1)
- CASP8 (caspase 8)
- IRF8 (interferon regulatory factor 8)
- NFKB2 (nuclear factor kappa B subunit 2)
- PTCRA (pre T cell antigen receptor alpha)
- CD247 (CD247 molecule)
- FLT3LG (fms related receptor tyrosine kinase 3 ligand)
- CARMIL2 (capping protein regulator and myosin 1 linker 2)
- POLR3F (RNA polymerase III subunit F)
- MAN2B2 (mannosidase alpha class 2B member 2)
- TLR7 (toll like receptor 7)
- MBL2 (mannose binding lectin 2)
- CD3D (CD3 delta subunit of T-cell receptor complex)
- BLM (BLM RecQ like helicase)
- ICOSLG (inducible T cell costimulator ligand)
- MCM10 (minichromosome maintenance 10 replication initiation factor)

Exact source: HP:0034317
